neurodevelopmental disorder with microcephaly and structural brain anomalies
Homo sapiens, GenCC gene-disease validity submissions

Identifier: MONDO:0032779

Genes (1):
- DYNC1I2 (dynein cytoplasmic 1 intermediate chain 2): limited (autosomal recessive, Ambry Genetics); strong (autosomal recessive, Labcorp Genetics (formerly Invitae)) PMID:31079899; strong (autosomal recessive, G2P) PMID:31079899; strong (autosomal recessive, PanelApp Australia) PMID:31079899; 1 more
